# positive regulation of fatty acid biosynthetic process (GO:0045723)

Organism: Homo sapiens
Source: miEAA, GO Annotations mature

microRNAs (2):
hsa-miR-182-5p, hsa-miR-96-5p
